Disease: pharynx squamous cell carcinoma
Species: Homo sapiens
Database: Alliance of Genome Resources disease annotations
Description: A pharynx cancer that has material basis in squamous cells.
Identifier: DOID:0050921
Synonyms: pharyngeal squamous cell carcinoma
Parent terms: is a pharynx cancer; is a squamous cell carcinoma
Child terms with annotated genes: tonsil squamous cell carcinoma (1)
Evidence codes: IAGP association of genotype and phenotype

Associated genes (2):
- CLPTM1L (CLPTM1 like): implicated, IAGP PMID:31429604
- CTTN (cortactin): implicated, IAGP PMID:18991334

Further genes annotated to more specific terms (1):
- FGFR3 (fibroblast growth factor receptor 3)
